microRNA set: intraciliary transport
Species: Homo sapiens
Database: miEAA, miRPathDB GO Biological process mature

microRNAs (1):
hsa-miR-23b-3p
